GO term: L-glutamine binding
Species: Escherichia coli K-12
Database: Gene Ontology annotations
Description: Binding to L-glutamine, 2,5-diamino-5-oxopentanoic acid.
Identifier: GO:0070406
Parent terms: is a amino acid binding; is a carboxylic acid binding; is a cation binding
Aspect: molecular function
Evidence codes: IDA direct assay; NAS non-traceable author statement

Genes annotated directly (1):
- glnH (L-glutamine ABC transporter periplasmic binding protein): enables, IDA PMID:2693744

Complexes and other annotated entities (1):
- Glutamine ABC transporter complex: enables, NAS PMID:4927558
